# PD178296

Organism: Homo sapiens
Source: Probes & Drugs

Targets (4):
- ADRA2A (adrenoceptor alpha 2A): biochemical pActivity 6.12
- ADRA2B (adrenoceptor alpha 2B): biochemical pActivity 6.12
- ADRA2C (adrenoceptor alpha 2C): biochemical pActivity 6.12
- PNMT (phenylethanolamine N-methyltransferase): biochemical pActivity 5.68
